Organism: Homo sapiens
Source: Enrichr library DepMap CRISPR GeneDependency CellLines 2023
Set type: genes whose CRISPR knockout reduces the fitness of a cancer cell line
Resource: https://depmap.org/

Genes (350):
HSD17B12, ILK, UNC45A, PPP6C, POLR1G, NAA35, RBM33, PITRM1, METTL1, CCDC137, TSPYL5, FOXO3, RRP36, WWTR1, DROSHA, VCL, TEDC1, POLR2M, PAK2, COG2, EXT1, PDCL, TEN1, RAB7A, SAMD4B,
SEPSECS, NDUFA13, WRAP53, SEMA4C, SLC25A28, VPS16, CWC25, C1D, TRMT61A, UNC50, DPH6, CDK6, TLN1, ALG5, WDR73, FRS2, CDS2, TUBD1, TAF1D, GPI, SNAP29, MEAF6, CPAP, PDGFRA, PSTK,
SCG5, KMT5B, ALG10B, ATXN10, SPECC1L, CNPY2, UCHL5, H3-4, STRIP1, NCKAP1, KIFBP, HUS1, AIFM1, CNOT9, EMC1, RTTN, CTDNEP1, PXN, DCTN1, TOR2A, ARF1, IGF1R, GMNN, COX6B1, EMC4,
ZC3H3, OR1E2, CCDC6, SCYL1, OST4, CUL2, UQCR11, INHBE, ZDHHC24, PSMG1, BARD1, RMI2, CSH2, LSM12, PARN, VPS53, SUCO, DICER1, PKN2, TXNRD1, PFDN4, TULP4, BET1, MIMS1, ASCC3,
UBA6, EXTL3, ICE2, CEP43, MARCHF5, EEFSEC, ATP5PF, PNKP, BRMS1, MARCHF6, PRCC, NME2, FBXO42, CDH2, UTP14A, MBTPS2, CHP1, VPS29, GLMN, TAF13, ATP5MG, MANF, GJA3, B4GAT1, C19orf25,
TECR, ESCO2, NSMCE1, LCMT1, COG4, MIOS, NASP, SPATA31A7, MZT2A, KMT2B, KAT2A, CHD8, XRCC2, DNAAF5, SERF2, ANAPC13, RPP25L, VEZT, FAAP24, ITGB1, PPP6R3, ZBTB2, PCNT, HMGN1, ASH2L,
C18ORF21, ACSL3, VPS45, PYM1, NXT1, YAP1, NFE2L3, RER1, ERCC6L, RNF123, KCNJ9, USF2, NRDC, VMA21, PDCD5, PDCL3, LARP1, ENO1, IER3IP1, DPY30, B3GAT3, NR2C2AP, NFYA, KRTAP4-8, DPH5,
NAF1, ARHGEF7, EGR2, BRCA2, WRN, FERMT2, PC, ITGAV, VTI1B, SPMAP1, TNPO1, TGFBRAP1, NFRKB, OXSM, SEC62, RELA, SEPHS2, MBTD1, CCDC12, TPRKB, EHMT2, CHD1, H2AC25, LENG1, HSPA14,
ZC3H10, DPH2, CENPP, BRCA1, RPRD1B, MGAT1, LMNB1, FADD, SPTSSA, DOLPP1, NSMCE2, NSMCE4A, FOSL1, PIGC, RGP1, IDH3A, NUP58, DPH1, TADA2A, VKORC1L1, CARM1, SHOC2, ATP13A1, ADAT3, KRTAP9-6,
CDC42SE1, TFAP4, ATAD5, RBSN, PTDSS1, SLMAP, AASDHPPT, PCNX3, SNRNP48, PRDM10, RSPH9, MCMBP, KDSR, GCN1, AGAP9, EXT2, EXOC2, ZSWIM8, TCERG1, TAPT1, KDELR2, UFC1, GTF3C6, ARPC2, RTRAF,
IMMT, MRE11, AVPR1A, HEMK2, XYLT2, SINHCAF, TSC22D2, ZZZ3, CNIH2, PI4KB, USE1, ALG8, TMEM41B, LAGE3, BLTP2, STAG2, NKAPD1, BRK1, SMG8, PSMB11, RNH1, TEDC2, FGFR2, TRMT6, FAM168A,
RANBP1, CSDE1, ARPC5, GET1, EXOC8, SPCS1, RSAD1, TADA3, GGN, MED7, MON2, UCP3, ANKRD52, EAF1, PTK2, CHCHD3, KRTAP5-1, CTC1, REV3L, FGFR1OP2, TUBE1, PDGFRB, PALB2, ZC3H13, CCDC87,
SVBP, ZNF593, NDUFA8, ERBB2, IHO1, ZNF143, TSEN34, DOLK, ALG6, EIF5B, PIK3R4, CNN2, CDC25A, PNISR, MMGT1, DNLZ, SLC33A1, MIPEP, CASC3, EIF5AL1, ZFC3H1, SETDB1, TWIST1, LRRC37A2, ELMO2,
UBE2G2, IGFLR1, GATAD2A, CAMLG, MSL1, STT3A, TIMM8A, NDE1, ADAT2, WAPL, USP18, BCL2L2, FAM25A, VPS54, POLR3D, VPS52, RNF168, FAR2, SLC35B2, RFC1, KATNB1, STN1, SAP130, ATXN7L3, CFDP1

Gene set: SNU-739
